# Transcriptional regulation by small RNAs

Organism: Homo sapiens
Source: Harmonizome dataset Reactome Pathways 2024
Set type: pathway
Association: protein-pathway associations from curated pathways
Measurement: association by literature curation

Genes (75):
- NUP42 (nucleoporin 42)
- NUP205 (nucleoporin 205)
- TPR (translocated promoter region, nuclear basket protein)
- H2BC11 (H2B clustered histone 11)
- POLR2F (RNA polymerase II, I and III subunit F)
- H2AZ2 (H2A.Z variant histone 2)
- H2BC5 (H2B clustered histone 5)
- POLR2J (RNA polymerase II subunit J)
- POLR2B (RNA polymerase II subunit B)
- H2BC3 (H2B clustered histone 3)
- NUP58 (nucleoporin 58)
- NUP50 (nucleoporin 50)
- RAN (RAN, member RAS oncogene family)
- H2BC15 (H2B clustered histone 15)
- H2AJ (H2A.J histone)
- SEC13 (SEC13 homolog, nuclear pore and COPII component)
- NUP88 (nucleoporin 88)
- H2BC1 (H2B clustered histone 1)
- POLR2D (RNA polymerase II subunit D)
- IPO8 (importin 8)
- NUP62 (nucleoporin 62)
- H2AC7 (H2A clustered histone 7)
- H2BC21 (H2B clustered histone 21)
- NUP37 (nucleoporin 37)
- POLR2C (RNA polymerase II subunit C)
- NUP35 (nucleoporin 35)
- RAE1 (ribonucleic acid export 1)
- H3-3A (H3.3 histone A)
- H2AC4 (H2A clustered histone 4)
- H2AC14 (H2A clustered histone 14)
- POLR2L (RNA polymerase II, I and III subunit L)
- POLR2K (RNA polymerase II, I and III subunit K)
- NUP54 (nucleoporin 54)
- H2BC12L (H2B clustered histone 12 like)
- H2BC4 (H2B clustered histone 4)
- POLR2G (RNA polymerase II subunit G)
- POM121 (POM121 transmembrane nucleoporin)
- H2BC9 (H2B clustered histone 9)
- NUP85 (nucleoporin 85)
- H2BC14 (H2B clustered histone 14)
- H2AC20 (H2A clustered histone 20)
- POLR2E (RNA polymerase II, I and III subunit E)
- NUP153 (nucleoporin 153)
- NUP43 (nucleoporin 43)
- NUP107 (nucleoporin 107)
- NUP98 (nucleoporin 98 and 96 precursor)
- H2AC6 (H2A clustered histone 6)
- TNRC6A (trinucleotide repeat containing adaptor 6A)
- H2AB1 (H2A.B variant histone 1)
- NUP210 (nucleoporin 210)
- RANBP2 (RAN binding protein 2)
- H2BC17 (H2B clustered histone 17)
- POM121C (POM121 transmembrane nucleoporin C)
- NUP160 (nucleoporin 160)
- AGO1 (argonaute RISC component 1)
- POLR2A (RNA polymerase II subunit A)
- SEH1L (SEH1 like nucleoporin)
- NDC1 (NDC1 transmembrane nucleoporin)
- H2AX (H2A.X variant histone)
- POLR2I (RNA polymerase II subunit I)
- NUP155 (nucleoporin 155)
- NUP133 (nucleoporin 133)
- H4C1 (H4 clustered histone 1)
- H2BC13 (H2B clustered histone 13)
- NUP214 (nucleoporin 214)
- AAAS (aladin WD repeat nucleoporin)
- NUP93 (nucleoporin 93)
- AGO2 (argonaute RISC catalytic component 2)
- H2AC18 (H2A clustered histone 18)
- NUP188 (nucleoporin 188)
- H3C8 (H3 clustered histone 8)
- POLR2H (RNA polymerase II, I and III subunit H)
- H3C15 (H3 clustered histone 15)
- H2BC26 (H2B clustered histone 26)
- H2BC12 (H2B clustered histone 12)

Link: https://reactome.org/PathwayBrowser/#/R-HSA-5578749
